microRNA set: transmembrane receptor protein tyrosine phosphatase activity (GO:0005001)
Species: Mus musculus
Database: miEAA, GO Annotations indirect mature

microRNAs (1):
mmu-miR-541-5p
